# Bartter disease type 5

Organism: Homo sapiens
Source: GenCC gene-disease validity submissions

Genes (1):
- MAGED2 (MAGE family member D2): definitive (x-linked, ClinGen) PMID:27120771 PMID:29146702; strong (x-linked, Labcorp Genetics (formerly Invitae)) PMID:9630034 PMID:27120771; strong (x-linked, PanelApp Australia) PMID:27120771; supportive (x-linked recessive, Orphanet) PMID:27120771

Identifier: MONDO:0010503
